Transcription factor: ZNF692 (zinc finger protein 692)
Species: Homo sapiens
Database: ChEA3 tissue library, breast
Content: genes co-expressed with the factor in samples of this tissue

Co-expressed genes (300):
IDUA, CPT1B, TTLL3, PILRB, AGAP6, AP1G2, TMEM175, PIDD1, MAPK8IP3, CHKB-CPT1B, SCNN1D, WASH2P, NOXA1, APBB3, DCST2, KIFC2, CRACR2B, KAT2A, ACAP3, RHOT2, ZNF862, SPPL2B, CNKSR1, PNKP, AC093838.4,
NPIPA1, NPIPB3, THBS3, RHPN1, CHKB, TNFRSF14, D2HGDH, MYL5, TELO2, MZF1, TNK2, HSF4, BICDL2, TAFAZZIN, C1orf159, FAM156B, CLASRP, PLA2G4B, YJU2B, PCED1A, PTOV1, LMNTD2, SLC25A29, CLK2, WASH7P,
WASHC1, WASH3P, SGSM2, TSC2, PPP1R16A, LZTR1, HEXD, AGAP5, AGAP4, WDR90, MYO15B, RP11-231C14.4, PPOX, INTS3, ZBTB48, GABBR1, EME2, GLI4, ENGASE, CRIPAK, RGL2, PLXNB1, RFNG, AKAP8L, TRMT2A,
FHIP2B, WASH6P, ATG4B, FAAP100, ZFTRAF1, DMPK, STK36, MIB2, GGA1, HDAC10, SAPCD1, TSPOAP1, NPIPA7, NPIPB5, RP11-274B21.3, TEPSIN, AKAP17A, DGKQ, PKD1P6, DHX34, DENND6B, RGS11, PIGQ, RABEP2, FAAH,
FAM193B, GIGYF1, LMF1, CCNL2, CCDC57, TCIRG1, TMEM259, TUBGCP6, SYMPK, AC138969.4, PRR22, FASTK, IGSF9, IRF3, LIME1, PLA2G6, AGER, CCDC159, PRR36, NEIL1, MAPK15, RASSF7, ZNF205, CLCN7, ADCK5,
E4F1, SNRNP70, ARHGAP33, ADAMTS13, ARHGAP8, MAN2C1, RTEL1-TNFRSF6B, ZMIZ2, RP4-800G7.2, AP000347.4, CAPN15, PAQR6, B4GALNT4, RP11-1212A22.4, CPNE7, FAHD2CP, SLC49A3, PNPLA7, DTX3, MMP25, SULT1A3, NME3, TRABD, TAF1C, ECHDC2,
RHBDF1, HGS, HOOK2, ARFGAP1, ZMAT1, MROH1, ATP13A1, CCDC191, INTS11, PICK1, CSAD, AGAP9, CHTF18, NISCH, CCDC78, CFAP44, MSTO1, PARP10, CENPT, CDK5RAP3, HAGHL, STAT6, ZNF133, KMT2B, NEURL4,
SPDYE10, SHC2, RING1, METTL25B, NPDC1, ACADVL, PLEKHN1, VPS9D1, SNAPC4, SSPOP, RAB40C, ANO8, ASIC3, SHARPIN, CH17-5A7.1, NRBP2, CPSF1, NKTR, CAPN10, WDR6, HDAC7, TMEM198B, LENG8, PPP6R2, MAST2,
FO538757.1, RP11-616K22.1, DPP7, CYBC1, SEMA6C, GRAMD1A, RP11-34P13.15, TYK2, POLM, PPP1R12C, KCTD13, CDCA4P4, MATCAP1, PRRT2, SLC67A1, CFAP410, TRMT1, TMEM63A, CUL9, ATAD3B, HDAC6, AHSA2P, SIX5, MICAL1, SGSM3,
UBALD1, GSDMD, EPS8L2, ANKRD13D, ZC3H3, SAP25, OBSCN, STH, ADAMTS10, CDRT4, ZNF337, OFD1, INPP5E, ZNF276, TMEM86B, CCS, WBP1, LZTS2, ZNF775, CCDC24, RP5-867C24.1, SFSWAP, RP11-514P8.6, LRCH4, POLL,
PNISR, CCDC40, PKD1, TRPM4, CABIN1, USP21, SRSF11, ANKS3, SIGIRR, DUS1L, NBEAL2, LRRC56, MBD6, MIIP, NFATC4, PHB1P19, MAU2, RRP7BP, MEGF6, RP11-484D2.3, CDK10, ASPSCR1, CAMTA2, MICALL2, SRRM2,
TBC1D17, CTD-2583A14.11, ROGDI, ABCA7, CROCC, CPLX1, DMAP1, LMF2, SPDYE3, CIAO3, CERS4, PI4KAP1, KDM4B, PLXNB3, ARHGEF1, MMP17, ZNF76, IKBKB, IFT140, CYP21A2, FAM157A, EPS8L1, INO80E, RPS20P33, COLQ
